# negative regulation of defense response to bacterium

Organism: Homo sapiens
Source: Gene Ontology annotations
Aspect: biological process
Evidence codes: IEA electronic annotation; IGI genetic interaction; IMP mutant phenotype; TAS traceable author statement

Any process that stops, prevents or reduces the frequency, rate or extent of defense response to bacterium.

Genes annotated directly (5):
- ARG2 (arginase 2): involved in, IEA
- MIR181B1 (microRNA 181b-1): involved in, IGI with FPR2 (occurs in macrophage) PMID:25505240
- PIM1 (Pim-1 proto-oncogene, serine/threonine kinase): involved in, TAS
- HAVCR2 (hepatitis A virus cellular receptor 2): involved in, IEA
- MAPKBP1 (mitogen-activated protein kinase binding protein 1): involved in, IMP PMID:22700971

Further genes annotated to more specific terms (1):
SPINK5

Identifier: GO:1900425
Synonyms: down regulation of defence response to bacteria; down regulation of defence response to bacterium; down regulation of defense response to bacteria; down regulation of defense response to bacterium; down-regulation of defence response to bacteria; down-regulation of defence response to bacterium
Parent terms: is a negative regulation of response to biotic stimulus; is a negative regulation of defense response; is a negative regulation of response to external stimulus; is a regulation of defense response to bacterium
Regulates: negatively regulates defense response to bacterium
Child terms with annotated genes: negative regulation of antibacterial peptide production (1)
